Therapeutic Target Database, preclinical target

Drugs by highest clinical status
Preclinical: ML364

Function: Isoform 1 and isoform 4 possess both ubiquitin-specific peptidase and isopeptidase activities. Deubiquitinates MDM2 without reversing MDM2-mediated p53/TP53 ubiquitination and thus indirectly promotes p53/TP53 degradation and limits p53 activity. Has no deubiquitinase activity against p53/TP53. Prevents MDM2-mediated degradation of MDM4. Plays a role in the G1/S cell-cycle progression in normal and cancer cells. Regulates the circadian clock by modulating its intrinsic circadian rhythm and its capacity to respond to external cues. Associates with clock proteins and deubiquitinates core clock component PER1 but does not affect its overall stability. Regulates the nucleocytoplasmic shuttling and nuclear retention of PER1 and its repressive role on the clock transcription factors CLOCK and ARNTL/BMAL1. Plays a role in the regulation of myogenic differentiation of embryonic muscle cells. Hydrolase that deubiquitinates polyubiquitinated target proteins such as MDM2, MDM4 and CCND1.
EC number: EC 3.4.19.12
Class: Peptidase
Synonyms: Ubiquitin-specific-processing protease 2; Ubiquitin thioesterase 2; UBP41; Deubiquitinating enzyme 2; 41 kDa ubiquitin-specific protease
Gene: USP2
Target: Ubiquitin carboxyl-terminal hydrolase 2 (USP2)
